Tay-Sachs Disease
Homo sapiens, PathWhiz, Enrichment Map gene sets

Identifier: PW000215

Genes (17):
CHIT1, SLC17A5, GNPDA1, UAP1, RENBP, HK1, GNPNAT1, NPL, HEXA, NANS, NAGK, PGM3, NANP, GFPT1, CMAS, AMDHD2, GNE
